microRNA set: vasomotion (GO:1990029)
Species: Mus musculus
Database: miEAA, GO Annotations indirect mature

microRNAs (10):
- mmu-miR-467f
- mmu-miR-8118
- mmu-miR-144-3p
- mmu-miR-503-3p
- mmu-miR-466f-3p
- mmu-miR-672-3p
- mmu-miR-669c-3p
- mmu-miR-7212-3p
- mmu-miR-466q
- mmu-miR-16-1-3p
